Phenotype: normal protein localization to nucleus during nitrogen starvation
Species: Schizosaccharomyces pombe
Database: PomBase single-locus phenotype annotations
Description: A cell phenotype in which the localization of a protein to the nucleus is normal (i.e. indistinguishable from wild type) when the cell is subject to nitrogen starvation.
Identifier: FYPO:0006554
Synonyms: normal protein localisation to nucleus during nitrogen starvation; normal protein localization to nucleus during nitrogen depletion; normal protein localization to nucleus during nitrogen deprivation
Parent terms: is a normal protein localization to nucleus

Genes whose perturbation gives this phenotype (2):
- gad8 (serine/threonine protein kinase (AGC family) Gad8): gad8delta (deletion, microscopy) PMID:26152587
- tor1 (TORC2 serine/threonine protein kinase Tor1): tor1delta (deletion, microscopy) PMID:26152587
